Organism: Candida albicans SC5314
Source: Gene Ontology annotations
Aspect: biological process
Evidence codes: IBA biological aspect of ancestor; IDA direct assay; IEA electronic annotation; IMP mutant phenotype

Genes annotated directly (8):
- GAL1 (galactokinase): involved in, IBA
- CGA1: acts upstream of or within, IDA PMID:36723430
- FGR44 (Fgr44p): involved in, IBA
- GAL10 (bifunctional UDP-glucose 4-epimerase/aldose 1-epimerase): acts upstream of or within, IEA
- CAALFM_CR06140WA (uncharacterized protein): involved in, IBA
- REP1 (Rep1p): acts upstream of or within, IDA PMID:36723430
- GAL7 (UDP-glucose:hexose-1-phosphate uridylyltransferase): acts upstream of or within, IEA
- CPH1 (homeodomain family transcription factor): acts upstream of or within, IMP PMID:17540568

Shown not to apply (1):
- GAL4 (galactose-responsive transcription factor): acts upstream of or within, IMP PMID:17540568

Further genes annotated to more specific terms (2):
- RTG3 (Rtg3p)
- RTG1 (Rtg1p)

GO term: galactose metabolic process
The chemical reactions and pathways involving galactose, the aldohexose galacto-hexose. D-galactose is widely distributed in combined form in plants, animals and microorganisms as a constituent of oligo- and polysaccharides; it also occurs in galactolipids and as its glucoside in lactose and melibiose.
Identifier: GO:0006012
Synonyms: galactose metabolism
Parent terms: is a hexose metabolic process
Child terms with annotated genes: galactose catabolic process (5)
